Organism: Homo sapiens
Source: Harmonizome dataset GO Biological Process Annotations 2025
Set type: biological process
Association: gene-biological process associations from curated gene annotations
Measurement: association by literature curation

Genes (15):
FUT8 PARG GFUS UGP2 ENTPD5 GFPT1 GFPT2 GMPPA GALT CSGALNACT1 GMPPB GMDS EXTL2 B4GALNT2 SLC35A3

Gene set: nucleotide-sugar metabolic process
The cellular chemical reactions and pathways involving nucleotide-sugars, any nucleotide in which the distal phosphoric residue of a nucleoside 5'-diphosphate is in glycosidic linkage with a monosaccharide or monosaccharide derivative. (Gene Ontology, GO_0009225)
Link: http://amigo.geneontology.org/amigo/term/GO:0009225
